Organism: Homo sapiens
Source: ChEA3 tissue library, skin
Content: genes co-expressed with the factor in samples of this tissue

Co-expressed genes (300):
ZNF90 ZNF850 VASH2 CECR2 WNK3 SALL4 ZNF724 ATCAY LIN28A RP5-1155K23.4 ZNF525 TRIM71 CRIPTO PRDM14 JADE1 TUNAR JAKMIP2 TET1 PIPOX BEND4 SEMA6A ACVR2B DNMT3B JARID2 RP11-168P6.2
TEX15 LEFTY1 USP44 ZFP42 PIWIL2 LIN28B BNIP3P9 CRYGEP PCYT1B ADCY2 LEFTY2 ZNF714 CNTNAP2 NR6A1 FAM124A GRID2 L1TD1 KLKB1 ARID3B RPL39L FZD5 ADD2 SNRPN ABHD12B PIF1
DRAXIN RIMKLA IL17RD CRIP3 ZNF483 GABRB3 DPPA4 ANKRD18CP PIM2 CER1 ZSCAN2 RP11-240B13.2 TAFA4 RP11-277E18.2 NLN NODAL NMRK2 SEPHS1 LARP7 ZNF253 RAB17 UNC5D SPATA8 CALB1 RP11-510M2.4
CTD-2561J22.2 CALCR NR5A2 AC124312.1 TERF1 RP11-397K18.1 PRM1 VRTN RIMS4 ZNF93 ZNF730 IGF2BP1 B3GALT1 AASS GALNT17 PROKR1 ZNF121 PCDH11X ZNF813 KLHDC7A ZNF732 STRBP NAP1L3 ZNF738 RP11-554D14.2
NDUFB8P1 NANOGP8 RIT2 SYT1 ZBTB3 PHC1 CHST6 GPR63 OR3A2 RASL11B CALN1 APELA FGFR4 IGSF21 MDN1 KIF1A C13orf42 ZNF826P CD200 OGDHL CRYGB MED12L ABCB10P1 ZDHHC19 FUT9
RAB11FIP4 USP28 DPPA2 LA16C-349E11.1 IGSF1 SYT6 ZNF8 KNOP1 ZNF589 ZNF626 SINHCAF ZIC3 OR52A1 DCP2 MTND2P14 MYCLP1 HELLS PKIB TUBB2B GRPR SALL2 ZNF678 CAMKV AC104131.1 MTCO3P35
CHEK2 UNC13A ZNF101 CACNA1I SCN4A PDZD4 FAM169A TRIM24 N4BP3 GDF3 TSSC2 ZSCAN10 LCK FLVCR1 PLAAT5 PSIP1 KIF5C SP4 RP11-520B13.8 ZNF462 BNIP3P22 PHC1P1 UGP2 SLC2A14 RAB3C
LL0XNC01-16G2.1 ZIC5 ZNF681 KCNG3 DGKK SLC2A3 TMEM170A MSH2 MTRNR2L4 CBS RP13-362E11.3 QTRT1P1 ZNF620 JPH3 OTX2 GABRA5 ZNF92 ZNF876P GNG4 PODXL ADAMTS20 RPS6P12 PPP1R3B FGF4 RCOR2
GOLGA6D H2BC9 RP11-114H24.2 ALPK3 DMRTB1 SOX14 RP11-524C21.1 SCG3 TMEM132B YBX2 MRPL50P1 H2BC6 PDE9A ZNF551 H1-3 POLR3G DPEP3 PAK1 ZNF486 RND2 IGF2BP3 H1-6 HTR2C ZNF766 ZDHHC22
N4BP2 E2F5 SELENOV PRSS45P ZNF788P MSANTD3-TMEFF1 SYT13 TPTEP1 SYT4 RP11-427P5.2 ERVV-2 SLC7A3 ADAMTS16 CRIPTO3 ADCY8 GCNT2 RAB39A SUPT20HL2 KIRREL2 SYNE4 VWDE GULP1 ZNF695 KLHL23 NKAIN1
NNAT CPNE9 FAM131B RP11-255A11.4 RP1-302G2.5 RP11-284L19.1 RBM46 H2BC14 CENPVL1 RP11-141O19.1 KLHL7 PLA2G3 DNA2 JMJD1C FAM220CP CNMD ZNF649 ESCO1 TMEM120B ZIK1 KDM5B ANOS1 ADGRV1 DPPA5 PLEKHG4B
CCDC92B CGNL1 IQGAP2 LHFPL4 ZNF204P BMPR1A KDM6A MTARC1 CDCA4P3 CHST4 LARGE1 SYN3 LRRC3B FUT1 PGM2L1 MYOZ3 GLDC ZNF765 STK26 ZNF107 CBX2 UGT3A1 TCL1B PRSS46P SLC25A3P1

Transcription factor: NANOG (Nanog homeobox)
